sodium channel complex
Homo sapiens, Harmonizome dataset GO Cellular Component Annotations 2023

An ion channel complex through which sodium ions pass. (Gene Ontology, GO_0034706)

Link: http://amigo.geneontology.org/amigo/term/GO:0034706
Set type: cellular component
Association: gene-cellular component associations from curated gene annotations
Measurement: association by literature curation

Genes (19):
- SCN4A (sodium voltage-gated channel alpha subunit 4)
- SCN2A (sodium voltage-gated channel alpha subunit 2)
- SCNN1B (sodium channel epithelial 1 subunit beta)
- SCN3B (sodium voltage-gated channel beta subunit 3)
- SCNN1G (sodium channel epithelial 1 subunit gamma)
- GRIK1 (glutamate ionotropic receptor kainate type subunit 1)
- SCN8A (sodium voltage-gated channel alpha subunit 8)
- SCN10A (sodium voltage-gated channel alpha subunit 10)
- GRIK4 (glutamate ionotropic receptor kainate type subunit 4)
- SCNN1A (sodium channel epithelial 1 subunit alpha)
- SCN5A (sodium voltage-gated channel alpha subunit 5)
- SCNN1D (sodium channel epithelial 1 subunit delta)
- SCN4B (sodium voltage-gated channel beta subunit 4)
- SCN1B (sodium voltage-gated channel beta subunit 1)
- SCN2B (sodium voltage-gated channel beta subunit 2)
- TRPM4 (transient receptor potential cation channel subfamily M member 4)
- GRIK5 (glutamate ionotropic receptor kainate type subunit 5)
- GRIK3 (glutamate ionotropic receptor kainate type subunit 3)
- GRIK2 (glutamate ionotropic receptor kainate type subunit 2)
